Set: Cerebellar Hypoplasia
Species: Homo sapiens
Database: Harmonizome dataset DisGeNET Gene-Disease Associations
Description: Underdevelopment of the cerebellum. (Human Phenotype Ontology, HP_0001321)
Link: https://www.disgenet.org/browser/0/1/0/C0266470
Set type: disease
Association: gene-disease associations curated from genetic association studies
Measurement: genetic association by data aggregation from genome-wide association and other genetic association studies

Genes (223):
BRF1, ATAD3A, FLG, GJB6, KCTD3, HDAC6, POMT2, ATCAY, ZIC4, RMDN1, TSEN54, POMGNT1, HESX1, ADGRG1, ATRIP, FGFR1, RTEL1, POMGNT2, GPHN, DKC1, FRMD4A, POMK, PDGFRB, MARS2, ATP2B3,
RXYLT1, PIGA, WDR35, CACNA1G, COL3A1, MAB21L1, AHCY, THOC2, ZNF423, RMDN2, GAP43, FLNA, POMT1, NDE1, L1CAM, INPP5K, LHX3, TCTN2, CASK, ITPR1, SIX3, NMNAT2, CAMTA1, VRK1, DISC1,
VAC14, RBBP8, MSTO1, ATP6V1E1, LARGE1, SNX14, TRAPPC9, TAPT1, CDK5, CACNA1A, EOMES, PRL, OCLN, TMEM107, B3GALNT2, TOE1, ARID1A, CAT, TUBB3, ATAD3B, PLA2G6, DHFR, CSF1R, YME1L1, RAC1,
ATP6V1A, PMM2, DYNC2H1, CARS2, B3GNT1, MYO5A, FLVCR2, PACS1, USP9X, TBCK, SOD1, TRIP13, TREX1, TERT, NFIX, NTRK1, AIRE, BICD2, KIAA0586, LHX4, CSPP1, PARN, GMPPB, CHMP1A, MKS1,
GPAA1, CTNNA2, COASY, PHGDH, MAST1, VPS13B, PCLO, CDC42, EXOSC3, WNT1, MUSK, NONO, RMDN3, STUB1, SMARCB1, GPX4, TSEN2, SRD5A1, CENPF, MBTPS2, EN2, TUBB2B, POLR3A, PIGT, MACF1,
SLC1A3, RARS2, ATP6V0A2, BLTP1, MAP2K2, OPHN1, DCX, SEPSECS, ERMARD, ASPM, PI4KA, SMARCE1, KIF14, SYBU, FGFR2, POU1F1, NDUFA6, CWF19L1, TP53RK, USP18, PIGG, KATNIP, PMPCA, GLI3, ROBO3,
ZIC1, TINF2, PDX1, CEP104, PIEZO2, PIGU, PAFAH1B1, WDR73, EXOSC9, STAG2, DPM2, SLC25A19, CCDC22, ABAT, SIL1, C2CD3, SLC25A24, TUBGCP6, GHRHR, RNF113A, ARSI, COL4A1, SLC25A1, PROP1, CIT,
RBM10, DYNC2I2, RAB3GAP1, AFG3L2, CEP55, ASNS, WDR37, CHD7, POLR3B, TPPP, ATG5, CENPE, GJB2, TWIST1, MAPK8IP3, TUBB, TUBA1A, LAMB1, VLDLR, FKRP, FKTN, MAN1B1, ERF, ROGDI, EPG5,
DYNC2I1, ATP5F1A, CEP120, GPSM2, ERCC6, FIG4, BUB1B, WNT5A, PTF1A, WDR81, SLC35A2, PSAT1, CRPPA, SON, PTK2, RELN, PLG, DAG1, IFT80, ACD, MFSD2A, RHOBTB2, ERCC1
